# 17823238-TableS7a

Organism: Homo sapiens
Source: Harmonizome dataset GeneSigDB Published Gene Signatures
Set type: PubMedID
Association: gene-PubMedID associations by PubMedID of publication reporting gene signature
Measurement: association by data aggregation

Genes (22):
BMP2, BMP4, BMP7, DLL1, EGF, FGF18, FGF19, FGF2, FGF3, FGF5, GDF5, GDF6, INHBA, JAG1, JAG2, MDK, NRG1, PTN, VEGFC, VEGFD, WNT2, WNT5A

Study: PMID:17823238
Link: http://genesigdb.org/genesigdb/signaturedetail.jsp?signatureId=17823238-TableS7a
